Gene list: Genital dwarfism
Species: Homo sapiens
Database: Enrichr library Rare Diseases GeneRIF ARCHS4 Predictions
Set type: genes associated with a disease
Resource: https://www.ncbi.nlm.nih.gov/gene/about-generif

Genes (200):
EPO, ARFGAP1, PLXNA1, SCRIB, SMPD4, GPC3, LRP1, AKT1, ACSL3, FGFRL1, SP5, HLF, SERPINF2, CDC42EP1, GPT2, SNX33, LAMB1, UBQLN4, RTKN, COL27A1, MST1, ITIH2, DHRS2, KIF1C, ITIH3,
TEAD3, TAOK2, FKBP10, SERPINA7, DHCR7, SLC26A6, PXDN, RHBDF1, F2, AMBP, CCDC183, SCAF1, MOGS, FGFR4, VAV2, TNPO2, FN1, ZC3H7B, MEGF8, FRAS1, ASAP3, NFE2L1, CEP170B, PTPA, CDC42BPB,
SERPINH1, DUSP9, EPHB4, PTK7, C2orf72, MTA1, RRBP1, F5, ETV4, NACC1, TEAD1, MAP4, FOXP4, RAI1, TEAD2, PRRC2B, CUL7, SH3BP4, NOMO2, ASGR1, TSPAN9, YAP1, SERPINA5, CAMSAP3, KIRREL1,
ERBB3, RP11-958N24.1, VASN, AHCY, LRP5, PLCG1, ATXN2L, SEC23A, ALDH4A1, RELN, B4GALNT4, ADGRG6, LAMB2, IRS1, PTPRK, CDK16, NFATC4, SERPIND1, OBSL1, TF, SELENON, STC2, ZNF768, DAG1, PLXNB2,
STAU1, AGT, PEG3, ARHGAP35, PIK3R2, DAB2IP, PTMS, SH3PXD2A, COL18A1, LZTS2, ACIN1, KDELR1, INPPL1, ASGR2, ADRA2C, ATRN, SEMA4G, RAB17, BPIFB2, SLC39A14, NKD1, CNOT12, SLC22A31, CRLF1, NID1,
SEC61A1, PCYT2, CENPB, ATN1, MTCL2, SYDE1, PLOD1, PYCR1, EIF4G1, LSS, AJUBA, MST1P2, IGFBP1, BAG6, KHSRP, HDLBP, GANAB, P4HB, FBXL19, CKAP4, PTPRS, A2M, PROC, AHSG, BOK,
MATN3, CARM1, UBFD1, SPINDOC, SMO, NLGN2, MTSS2, CHPF, LAMC1, RAD23B, APOM, FREM1, PRRC2A, MXRA8, NOMO1, AP3D1, ERF, SCARF2, PLXNB1, TM9SF4, ABL1, NDST1, NOTUM, TMEM63B, C4A,
GPC1, B4GALT2, SMLR1, HS6ST1, GTF3C1, PTPRF, ARHGEF17, PACSIN3, SLC39A7, APOA2, BCAR1, SLC4A2, NT5DC2, NOP9, ANKRD52, TRAM2, SLC12A4, TRIM28, TTYH3, ACSS3, LAMA5, SERPINA11, APOH, APOB, BCAM
